16491124-SuppTable1
Homo sapiens, Harmonizome dataset GeneSigDB Published Gene Signatures

Study: PMID:16491124
Link: http://genesigdb.org/genesigdb/signaturedetail.jsp?signatureId=16491124-SuppTable1
Set type: PubMedID
Association: gene-PubMedID associations by PubMedID of publication reporting gene signature
Measurement: association by data aggregation

Genes (108):
RND1 UGCG EVL HEMK1 AGR2 INPP4B AR IFT122 GFRA1 MAPT ACOX2 PEX11A CYBRD1 TNNT1 PNPLA4 SSH3 DNALI1 FOXA1 KRT18 SELENBP1 DACH1 MAST4 IFT74 CERS4 SCGB1D2
SYBU BMPR1B TPSAB1 ELAPOR1 XBP1 AZGP1 ELOVL2 TOX3 STC2 ABAT CFB KCNE4 ADIRF CYP2B6 PBX1 SLC44A4 ALCAM KCNK15 PGR SEMA3C SEMA3B TFF1 SCUBE2 CLGN RET
SLC39A6 CHAD MYO6 CCDC170 DUSP4 TBC1D9 NAT1 CA12 SIDT1 PIERCE1 GPRC5A FBP1 SLC4A8 C4B CACNA1D STK32B MYB SLC27A2 CELSR1 TFF3 GATA3 SLC16A6 SERPINA5 PIP SCNN1A
GREB1 TSPAN1 SPDEF SCGB2A2 C1orf21 CLSTN2 SCCPDH TTC39A DHRS2 GAMT VAV3 ERBB4 EPS8L1 ESR1 MUC1 SYT17 ANXA9 SYT1 DNAJC12 DCPH1 TJP3 GALNT7 ACADSB EEF1A2 MLPH
PDZK1 MAP3K12 SLC7A8 AREG GDF15 BCL2 RHOB CFD
